Organism: Mus musculus
Source: Enrichr library Azimuth 2023
Set type: marker genes of a cell type
Resource: https://azimuth.hubmapconsortium.org/

Genes (9):
Mobp, St18, Mbp, Plp1, Gm26834, Enpp6, Kcnj12, Prr5l, Gm16029

Gene set: Mouse Motor Cortex-cluster-Enpp6+ Oligodendrocyte 4
